Noonan syndrome 4
Rattus norvegicus, Alliance of Genome Resources disease annotations

A Noonan syndrome that has material basis in heterozygous mutation in the SOS1 gene on chromosome 2p22.

Identifier: DOID:0060582
Synonyms: NS4
Parent terms: is a autosomal dominant disease; is a Noonan syndrome
Evidence codes: IEA electronic annotation

Associated genes (1):
- Sos1 (SOS Ras/Rac guanine nucleotide exchange factor 1): implicated via orthology, IEA based on SOS1 (Hsa), Sos1 (Mmu)
